Set: Embryonal carcinoma
Species: Homo sapiens
Database: Enrichr library Rare Diseases GeneRIF Gene Lists
Set type: genes associated with a disease
Resource: https://www.ncbi.nlm.nih.gov/gene/about-generif

Genes (270):
A4GALT, ACKR3, ACTL6B, ADRB2, AFP, AICDA, AKT1, ALPP, APAF1, ATM, ATR, BCL2L1, BECN1, BIRC5, BIRC7, BMP4, BOC, BRAF, C9orf72, CA9, CASP3, CBX3, CBX5, CCNC, CCND1,
CCND2, CCNE1, CD44, CD47, CDH1, CDK19, CDK4, CDK6, CDK8, CDKN1B, CDX2, CHEK1, CIP2A, CNTNAP3, CRABP1, CRABP2, CREG1, CRIPTO, CTAG1B, CTNNA3, CXCL11, CXCL12, CXCR3, CYP1A2, CYP1B1,
CYP3A4, CYP3A5, DDX3Y, DDX4, DHX9, DIABLO, DKK3, DKKL1, DMRT1, DMRT3, DND1, DNMT1, DNMT3A, DNMT3B, DNMT3L, DPPA2, DPPA3, DPPA4, E2F1, EFNB1, EGFR, ELF3, EMB, ENTPD5, EP300,
ERBB2, ERF, ERVK-6, ESR2, ESRG, ETV4, EWSR1, EZH2, FAS, FBN1, FOXM1, FOXN1, FRMD7, FXYD5, GDF3, GFRA1, GHRL, GHSR, GLI1, GPC3, GPER1, GREM1, GSTM1, GSTP1, GSTT1,
GTF2A1L, GTF3C1, HAVCR1, HDAC1, HDAC9, HLA-G, HMG20A, HMG20B, HMGA1, HMGA2, HNF4A, HSPA8, HTRA1, HTRA2, ID1, INHA, ITCH, ITPKB, KDM1A, KDM6A, KIT, KITLG, KLF4, L1TD1, LIF,
LIFR, LIN28A, LIPG, LPL, LRWD1, MAGEA1, MAGEC2, MAPK1, MAPK8IP1, MBD2, MCL1, MDM2, MDM4, MED1, MIR134, MIR18B, MIR199A1, MIR199A2, MIR200C, MIR27A, MIR302A, MIR302B, MIR302D, MIR320A, MIR34A,
MIR367, MIR371A, MIR372, MIR373, MIR383, MIR449A, MIR518B, MOK, MYC, MYCN, MYD88, MYOG, NANOG, NANOGP8, NCOA1, NDN, NFE2L2, NFKB1, NFYA, NFYB, NFYC, NKX2-2, NKX3-1, NLRP7, NNAT,
NODAL, NOTCH1, NR5A1, NR5A2, NRIP1, NUTM1, OAZ1, OPRK1, PARP1, PAX2, PAX3, PAX5, PAX8, PDPN, PDS5B, PEG10, PICSAR, PLK1, PMAIP1, PNPLA6, PODXL, POU5F1, PPP1R10, PRDM1, PRKCA,
PRKCD, PRMT5, PRNP, PROM1, PRSS21, PTCH1, PTEN, PTTG1, RARA, RBM14, RBM4, RBP1, RIGI, RNASE3, RNASE4, RPSA, SALL4, SART3, SENP1, SHH, SLC2A3, SLC5A5, SMAD6, SMARCB1, SOX10,
SOX15, SOX17, SOX2, SOX2-OT, SOX3, SOX8, SOX9, SP1, SPANXA1, SPATA6, SREBF2, SRY, SST, STK17A, TBP, TBXT, TCL1A, TDRG1, TERF2, TFAP2C, TGFBR2, TGIF1, TLE1, TLR4, TNFRSF8,
TNNI3K, TOP1, TOP2A, TP53, TP63, TP73, TRIM32, TSPY1, UPK3A, USP2, UTF1, VEGFD, WNT11, WNT3, WNT3A, WNT4, XAF1, ZBTB16, ZFP42, ZNF202
